Organism: Mus musculus
Source: CellMarker 2.0
Tissue: Bone marrow
Condition: normal

Marker genes (2):
- Tox (thymocyte selection-associated high mobility group box): experiment (PMID 33123174)
- Tcf7 (transcription factor 7, T cell specific): experiment (PMID 33123174)

Cell type: Progenitor-like CD8+ T cell, Bone marrow
Papers: Helpless Priming Sends CD8+ T Cells on the Road to Exhaustion. Frontiers in immunology 2020 (PMID 33123174)
